Set: JAK3
Organism: Homo sapiens
Source: Harmonizome dataset KEA Substrates of Kinases
Set type: kinase
Association: substrate-kinase associations from low-throughput or high-throughput phosphoproteomics data
Measurement: association by data aggregation
Janus kinase 3. The protein encoded by this gene is a member of the Janus kinase (JAK) family of tyrosine kinases involved in cytokine receptor-mediated intracellular signal transduction. It is predominantly expressed in immune cells and transduces a signal in response to its activation via tyrosine phosphorylation by interleukin receptors. Mutations in this gene are associated with autosomal SCID (severe combined immunodeficiency disease). [provided by RefSeq, Jul 2008] (NCBI Entrez Gene Database, 3718)
Link: http://www.ncbi.nlm.nih.gov/gene/3718

Genes (11):
- ALK (ALK receptor tyrosine kinase)
- ELAVL1 (ELAV like RNA binding protein 1)
- JAK1 (Janus kinase 1)
- JAK2 (Janus kinase 2)
- JAK3 (Janus kinase 3)
- PLD2 (phospholipase D2)
- SHC1 (SHC adaptor protein 1)
- SIGLEC10 (sialic acid binding Ig like lectin 10)
- STAT1 (signal transducer and activator of transcription 1)
- STAT5A (signal transducer and activator of transcription 5A)
- VIL1 (villin 1)
